Organism: Homo sapiens
Source: Harmonizome dataset Reactome Pathways 2014
Set type: pathway

Genes (27):
LIMK2, ROCK1, ROCK2, MYH10, MET, CDC42, LIMK1, RHOB, RHOC, RAC2, RHOA, PLXNB1, RND1, MYH9, RHOG, MYL6, MYL9, ERBB2, ARHGEF11, MYH14, ARHGAP35, MYL12B, RAC1, RRAS, SEMA4D,
MYH11, ARHGEF12

Gene list: Sema4D in semaphorin signaling
Link: http://www.reactome.org/PathwayBrowser/#/R-HSA-400685
